Organism: Rattus norvegicus
Source: Rat Genome Database disease ontology annotations
Evidence codes: ISO sequence orthology

Genes annotated directly (1):
- Alb (albumin): ISO from CTD PMID:350256

Disease: Serum Sickness
Immune complex disease caused by the administration of foreign serum or serum proteins and characterized by fever, lymphadenopathy, arthralgia, and urticaria. When they are complexed to protein carriers, some drugs can also cause serum sickness when they act as haptens inducing antibody responses.
Identifier: DOID:9005818
Synonyms: Serum Sicknesses
Parent terms: is a hypersensitivity reaction type III disease; is a Drug Eruptions
